Organism: Homo sapiens
Source: Gene Ontology annotations
Aspect: cellular component
Evidence codes: IDA direct assay; TAS traceable author statement

Genes annotated directly (4):
- CSF2 (colony stimulating factor 2): part of, IDA PMID:27396825
- CSF2RA (colony stimulating factor 2 receptor subunit alpha): part of, IDA PMID:27396825
- CSF2RB (colony stimulating factor 2 receptor subunit beta): part of, IDA PMID:27396825; TAS PMID:9410898
- JAK2 (Janus kinase 2): part of, IDA PMID:27396825

GO term: granulocyte macrophage colony-stimulating factor receptor complex
The heterodimeric receptor for granulocyte macrophage colony-stimulating factor.
Identifier: GO:0030526
Synonyms: GM-CSF receptor complex; granulocyte macrophage colony stimulating factor receptor complex
Parent terms: is a plasma membrane signaling receptor complex
